# Biosynthesis of unsaturated fatty acids

Organism: Gallus gallus
Source: miEAA, KEGG mature

microRNAs (1):
gga-miR-2131-5p
